Organism: Homo sapiens
Source: miEAA, GO Annotations indirect mature

microRNAs (14):
hsa-miR-1250-3p hsa-miR-153-5p hsa-miR-183-3p hsa-miR-3180-5p hsa-miR-3923 hsa-miR-4452 hsa-miR-4659a-3p hsa-miR-4659b-3p hsa-miR-520a-5p hsa-miR-525-5p hsa-miR-5696 hsa-miR-579-3p hsa-miR-664b-3p hsa-miR-6875-3p

microRNA set: phospholipase C-inhibiting G protein-coupled receptor signaling pathway (GO:0030845)
